Organism: Homo sapiens
Source: Harmonizome dataset GO Biological Process Annotations 2023
Set type: biological process
Association: gene-biological process associations from curated gene annotations
Measurement: association by literature curation

Genes (105):
- ADCYAP1 (adenylate cyclase activating polypeptide 1)
- AGAP2 (ArfGAP with GTPase domain, ankyrin repeat and PH domain 2)
- ALK (ALK receptor tyrosine kinase)
- ALS2 (alsin Rho guanine nucleotide exchange factor ALS2)
- AXIN1 (axin 1)
- AXIN2 (axin 2)
- AXL (AXL receptor tyrosine kinase)
- AZU1 (azurocidin 1)
- CACUL1 (CDK2 associated cullin domain 1)
- CAMKK1 (calcium/calmodulin dependent protein kinase kinase 1)
- CARTPT (CART prepropeptide)
- CCL19 (C-C motif chemokine ligand 19)
- CCL21 (C-C motif chemokine ligand 21)
- CCNA2 (cyclin A2)
- CCR7 (C-C motif chemokine receptor 7)
- CD4 (CD4 molecule)
- CD74 (CD74 molecule)
- CDKN1A (cyclin dependent kinase inhibitor 1A)
- CENPE (centromere protein E)
- CIMAP3 (ciliary microtubule associated protein 3)
- CSF1 (colony stimulating factor 1)
- CSF1R (colony stimulating factor 1 receptor)
- CSRP3 (cysteine and glycine rich protein 3)
- DAXX (death domain associated protein)
- DDR1 (discoidin domain receptor tyrosine kinase 1)
- DDR2 (discoidin domain receptor tyrosine kinase 2)
- DRD4 (dopamine receptor D4)
- DSTYK (dual serine/threonine and tyrosine protein kinase)
- DUSP19 (dual specificity phosphatase 19)
- EEF1A2 (eukaryotic translation elongation factor 1 alpha 2)
- EGFR (epidermal growth factor receptor)
- EPHA1 (EPH receptor A1)
- EPHA2 (EPH receptor A2)
- EPHB4 (EPH receptor B4)
- ERBB2 (erb-b2 receptor tyrosine kinase 2)
- ERBB3 (erb-b2 receptor tyrosine kinase 3)
- ERBB4 (erb-b2 receptor tyrosine kinase 4)
- EREG (epiregulin)
- F2 (coagulation factor II, thrombin)
- FGFR1 (fibroblast growth factor receptor 1)
- FGFR2 (fibroblast growth factor receptor 2)
- FGFR3 (fibroblast growth factor receptor 3)
- FGFR4 (fibroblast growth factor receptor 4)
- FLT1 (fms related receptor tyrosine kinase 1)
- FLT3 (fms related receptor tyrosine kinase 3)
- FLT4 (fms related receptor tyrosine kinase 4)
- GAS6 (growth arrest specific 6)
- HLA-DRB1 (major histocompatibility complex, class II, DR beta 1)
- IGF1R (insulin like growth factor 1 receptor)
- INSR (insulin receptor)
- INSRR (insulin receptor related receptor)
- IQGAP1 (IQ motif containing GTPase activating protein 1)
- JTB (jumping translocation breakpoint)
- KDR (kinase insert domain receptor)
- LCP2 (lymphocyte cytosolic protein 2)
- LRRK2 (leucine rich repeat kinase 2)
- LTK (leukocyte receptor tyrosine kinase)
- MAP2K3 (mitogen-activated protein kinase kinase 3)
- MAP3K12 (mitogen-activated protein kinase kinase kinase 12)
- MAP3K5 (mitogen-activated protein kinase kinase kinase 5)
- MAPRE3 (microtubule associated protein RP/EB family member 3)
- MERTK (MER proto-oncogene, tyrosine kinase)
- MET (MET proto-oncogene, receptor tyrosine kinase)
- MMD (monocyte to macrophage differentiation associated)
- MMD2 (monocyte to macrophage differentiation associated 2)
- MRE11 (MRE11 double strand break repair nuclease)
- MRNIP (MRN complex interacting protein)
- MST1R (macrophage stimulating 1 receptor)
- MUSK (muscle associated receptor tyrosine kinase)
- NBN (nibrin)
- NTRK1 (neurotrophic receptor tyrosine kinase 1)
- NTRK2 (neurotrophic receptor tyrosine kinase 2)
- NTRK3 (neurotrophic receptor tyrosine kinase 3)
- ORC3 (origin recognition complex subunit 3)
- PDGFRA (platelet derived growth factor receptor alpha)
- PDGFRB (platelet derived growth factor receptor beta)
- PRKAG1 (protein kinase AMP-activated non-catalytic subunit gamma 1)
- PRKAG2 (protein kinase AMP-activated non-catalytic subunit gamma 2)
- PTK2 (protein tyrosine kinase 2)
- PTK2B (protein tyrosine kinase 2 beta)
- PTPRC (protein tyrosine phosphatase receptor type C)
- RAD50 (RAD50 double strand break repair protein)
- RAP1A (RAP1A, member of RAS oncogene family)
- RAPGEF2 (Rap guanine nucleotide exchange factor 2)
- RASSF2 (Ras association domain family member 2)
- RELN (reelin)
- RET (ret proto-oncogene)
- ROR1 (ROR family WNT receptor 1)
- ROR2 (ROR family WNT receptor 2)
- ROS1 (ROS proto-oncogene 1, receptor tyrosine kinase)
- RYK (receptor like tyrosine kinase)
- SNX9 (sorting nexin 9)
- SPDYA (speedy/RINGO cell cycle regulator family member A)
- TAB2 (TGF-beta activated kinase 1 (MAP3K7) binding protein 2)
- TEK (TEK receptor tyrosine kinase)
- TIE1 (tyrosine kinase with immunoglobulin like and EGF like domains 1)
- TIGAR (TP53 induced glycolysis regulatory phosphatase)
- TRAF4 (TNF receptor associated factor 4)
- TREM2 (triggering receptor expressed on myeloid cells 2)
- TYRO3 (TYRO3 protein tyrosine kinase)
- VAC14 (VAC14 component of PIKFYVE complex)
- XRCC5 (X-ray repair cross complementing 5)
- XRCC6 (X-ray repair cross complementing 6)
- ZNF16 (zinc finger protein 16)
- ZNF622 (zinc finger protein 622)

Set: positive regulation of kinase activity
Any process that activates or increases the frequency, rate or extent of kinase activity, the catalysis of the transfer of a phosphate group, usually from ATP, to a substrate molecule. (Gene Ontology, GO_0033674)
Link: http://amigo.geneontology.org/amigo/term/GO_0033674
